Disease: Hermansky-Pudlak syndrome 4
Species: Drosophila melanogaster
Database: Alliance of Genome Resources disease annotations
Description: A Hermansky-Pudlak syndrome that has material basis in homozygous or compound heterozygous mutation in the HPS4 gene on chromosome 22q12.1.
Identifier: DOID:0060542
Synonyms: HPS4; HPS4-RELATED CONDITION
Parent terms: is a Hermansky-Pudlak syndrome
Evidence codes: IEA electronic annotation

Associated genes (1):
- HPS4 (Hermansky-Pudlak Syndrome 4): implicated via orthology, IEA based on HPS4 (Hsa), Hps4 (Mmu)
